# ZNF626 (zinc finger protein 626)

Organism: Homo sapiens
Source: ChEA3, GTEx co-expression library
Content: the 300 genes whose expression follows the factor's most closely across GTEx samples

Co-expressed genes (300):
ZNF737, USP51, ZNF585B, ZNF260, ZNF286A, ZNF214, ZFP82, TMEM106B, ZNF605, GPALPP1, ZNF594, MISO1, ZSCAN26, ZNF253, ZNF527, ZC3H7B, PABPC5, ZNF568, DCAF17, UNC119B, ZNF268, ZNF582, EXTL2, PHF6, ZNF790-AS1,
TMEM245, TBCK, GNPDA2, ZNF285, CFAP418, ZFP37, BBS1, ZNF680, ARMCX2, ZNF391, ZNF542P, ZNF471, ZMYND11, TOGARAM1, TTC8, HEMK2, ZNF112, RCBTB1, ARL14EP, ZNF790, ZBTB4, TSPYL3, ZSCAN23, USP27X-DT, CHIC1,
ICE2, GOLM2, ZNF225, TIGD7, ZNF37A, TYW3, UGDH-AS1, ZNF615, SPIN1, ZNF582-DT, BORCS7, ZNF510, TRUB1, TMEM184C, ZFP14, ZNF320, KRABD4, ZNF154, ZNF302, NF1, CEP290, RNF170, ZNF660, CHM, ZNF665,
TBC1D19, KLF3-AS1, C8orf33, ARMCX4, ST13, SPART, ZNF470, ZNF334, NRK, DCUN1D4, RNF126, NUCKS1, ZNF32-AS1, PCNP, ZBTB12, ZNF132, UTP14C, ZNF135, TCEAL9, ARMCX3, SEPHS1, MCFD2, ATPSCKMT, ZNF181, ZNF566,
ZFP28, HDAC8, TCAF1, ZNF785, ZNF226, SMS, ZNF512, MPHOSPH8, TRMT10B, LINC00665, PATZ1, KIDINS220, ATRX, EML5, ZNF780B, GATAD2A, PBX3, ZSWIM5, RABL3, MORF4L2, ZNF503-AS2, TMEM8B, ZBED8, SEC62, BBS10,
DPY19L4, ZNF528, DCAF15, C5orf24, SPIN3, DHFR2, JUN-DT, RSF1, ATF2, VSTM4, ZNF197, FAM218A, SGCE, ZNF148, MATR3, DROSHA, ZNF454, BEX3, CTDP1, ZNF354C, ZNF14, DNM2, ZFTA, EPM2AIP1, TSLIG2,
TMEM230, ZFR, LAMTOR3, IFT25, IPO9, CPLANE1, SLC25A21-AS1, BAZ1B, MPV17, ZNF583, IRS1, LMBR1, ZMYM3, TXNDC15, TMEM267, WDSUB1, LRRC58, PEBP1, TRIM68, ZC3H12B, ZNF528-AS1, EID1, EIF4A2, MLH3, RAB11FIP2,
ZNF491, MAP9, HNRNPA1L2, ZFP2, ST3GAL5, ZC4H2, PPP5D1P, MOSMO, ZNF175, PEG3, RRAGB, WDR6, SLC39A10, TMCC1-DT, LCA5, ZFP30, YAE1, MSI2, ZNF517, ZNF493, H3-7, CGGBP1, TENM4, TMEM221, CASC15,
ZMYM4, XPA, ZZZ3, HSDL1, PEX12, ZNF614, ZNF140, GASK1B, LEMD1-AS1, SKIDA1, DCTD, GPRASP2, ZDHHC3, NINL, LINC02021, CXCL16, SPART-AS1, ZFP62, SOX12, CASD1, HDHD5-AS1, ZNF727, ZNF347, TNRC6A, SEC24B-AS1,
MSANTD4, UST, SACM1L, ZNF835, DM1-AS, ZNF420, ZNF45, TIA1, ZNF606, PRTFDC1, TSPAN31, REEP5, SMAD9, MAP3K5, RPRD1A, KLHL9, FUBP3, MBLAC2, ZNF781, TXNL1, ZNF337-AS1, MRFAP1L1, KLHL22, KLHDC8A, ZKSCAN7,
ARMC1, TDRP, VAPB, CPLANE2, SMARCA1, ZSCAN18, USP22, ELP1, NAPRT, TRPC1, ZNF436-AS1, RPRD2, MICAL2, KLHDC1, COMMD6, HACD3, ZFP90, BLOC1S6, VEZT, GPRASP3, ZNF718, ZNF625, IGDCC4, OCIAD1, ZNF585A,
ZBTB41, KCTD21-AS1, CORO2A, MPPED2, ZNF549, ATN1, MSANTD2, ARMCX1, LY6S-AS1, MBD5, ZDHHC17, DTX3, ZNF772, EBF4, MLLT3, TRIM23, NUDT21, ZNF419, ZSCAN12, IVD, IRAK1BP1, MRPS14, NEK9, RWDD3, COA5
